Organism: Mus musculus
Source: Gene Ontology annotations
Aspect: molecular function
Evidence codes: IEA electronic annotation; ISO sequence orthology

Genes annotated directly (1):
- Nr1h4 (nuclear receptor subfamily 1, group H, member 4): enables, ISO; IEA

GO term: chenodeoxycholic acid binding
Binding to chenodeoxycholic acid.
Identifier: GO:1902122
Synonyms: CDCA binding
Parent terms: is a steroid binding; is a bile acid binding
